GO0032689 negative regulation of interferon gamma production
Mus musculus, miEAA, miRWalk GO mature

microRNAs (11):
mmu-miR-149-5p, mmu-miR-758-3p, mmu-miR-34b-5p, mmu-let-7e, mmu-let-7e-5p, mmu-miR-340-5p, mmu-miR-9-5p, mmu-miR-223-3p, mmu-miR-425-5p, mmu-miR-301b-3p, mmu-miR-466l-3p
